Organism: Rattus norvegicus
Source: Gene Ontology annotations
Aspect: biological process
Evidence codes: ISO sequence orthology

Genes annotated directly (1):
- Egr1 (early growth response 1): involved in, ISO

Further genes annotated to more specific terms (24):
- Ahrr (aryl-hydrocarbon receptor repressor)
- Arnt (aryl hydrocarbon receptor nuclear translocator)
- Capn3 (calpain 3)
- Cdkn2a (cyclin-dependent kinase inhibitor 2A)
- Ctnnb1 (catenin beta 1)
- Fscb (fibrous sheath CABYR binding protein)
- Gnl3 (G protein nucleolar 3)
- Gnl3l (G protein nucleolar 3 like)
- Hdac4 (histone deacetylase 4)
- Hmg20a (high mobility group 20A)
- Hmg20b (high mobility group 20 B)
- Mul1 (mitochondrial E3 ubiquitin protein ligase 1)
- Park7 (Parkinsonism associated deglycase)
- Pias1 (protein inhibitor of activated STAT, 1)
- Pias3 (protein inhibitor of activated STAT, 3)
- Pias4 (protein inhibitor of activated STAT, 4)
- Rasd2 (RASD family, member 2)
- Rela (RELA proto-oncogene, NF-kB subunit)
- Rwdd3 (RWD domain containing 3)
- Sae1 (SUMO1 activating enzyme subunit 1)
- Sumo2 (small ubiquitin-like modifier 2)
- Tollip (toll interacting protein)
- Traf7 (TNF receptor associated factor 7)
- Uba2 (ubiquitin-like modifier activating enzyme 2)

GO term: regulation of protein sumoylation
Any process that modulates the frequency, rate or extent of the addition of SUMO groups to a protein.
Identifier: GO:0033233
Synonyms: regulation of sumoylation
Parent terms: is a regulation of protein modification by small protein conjugation or removal
Regulates: regulates protein sumoylation
Child terms with annotated genes: negative regulation of protein sumoylation (9); positive regulation of protein sumoylation (16)
